# regulation of intracellular pH

Organism: Arabidopsis thaliana
Source: Gene Ontology annotations
Aspect: biological process
Evidence codes: IBA biological aspect of ancestor; IDA direct assay; IMP mutant phenotype; TAS traceable author statement

Any process that modulates the internal pH of a cell, corresponding to a change in hydrogen ion concentration.

Genes annotated directly (4):
- cemA (envelope membrane protein): involved in, IDA PMID:31665522; IBA
- AT4G31040 (CemA-like proton extrusion protein-like protein): involved in, IDA PMID:31665522; IBA
- PAT2 (protein affected trafficking 2): acts upstream of or within, IMP PMID:23397991
- TDT (tonoplast dicarboxylate transporter): acts upstream of or within, TAS PMID:15728336

Genes annotated directly: involved in, IBA (20):
- HA9 (H[+]-ATPase 9)
- HA7 (H[+]-ATPase 7)
- NHX8 (Na+/H+ exchanger 8)
- HA1 (H[+]-ATPase 1)
- NHX3 (Na+/H+ (sodium hydrogen) exchanger 3)
- HA6 (H[+]-ATPase 6)
- NHX6 (Na+/H+ antiporter 6)
- AT4G11730 (Cation transporter/ E1-E2 ATPase family protein)
- NHX1 (Na+/H+ exchanger 1)
- HA8 (H[+]-ATPase 8)
- HA2 (H[+]-ATPase 2)
- NHX4 (sodium hydrogen exchanger 4)
- HA4 (H[+]-ATPase 4)
- NHX5 (sodium hydrogen exchanger 5)
- AHA10 (autoinhibited H[+]-ATPase isoform 10)
- SOS1 (sodium proton exchanger, putative (NHX7) (SOS1))
- HA5 (plasma membrane H+-ATPase)
- HA11 (H[+]-ATPase 11)
- HA3 (H[+]-ATPase 3)
- NHX2 (sodium hydrogen exchanger 2)

Further genes annotated to more specific terms (11):
- VAB3 (ATPase, V1 complex, subunit B protein)
- AT1G20770 (coiled-coil protein)
- AT3G28710 (ATPase, V0/A0 complex, subunit C/D)
- VAB1 (ATPase, V1 complex, subunit B protein)
- VHA-A1 (vacuolar proton ATPase A1)
- AT3G42050 (vacuolar ATP synthase subunit H family protein)
- VAB2 (ATPase, V1 complex, subunit B protein)
- AT3G28715 (ATPase, V0/A0 complex, subunit C/D)
- VHA-A2 (vacuolar proton ATPase A2)
- AT3G58730 (vacuolar ATP synthase subunit D (VATD) / V-ATPase D subunit / vacuolar proton pump D subunit (VATPD))
- VHA-A3 (vacuolar proton ATPase A3)

Identifier: GO:0051453
Synonyms: cell pH regulation; cellular hydrogen ion homeostasis; cellular pH regulation; pH regulation in cell; proton homeostasis; regulation of cell pH
Parent terms: is a regulation of pH; is a intracellular monoatomic cation homeostasis; is a regulation of biological quality
Child terms with annotated genes: intracellular pH reduction (12)
